# M14.59

Organism: Homo sapiens
Source: BloodGen3 blood transcription modules
Method: co-expression across 16 blood transcriptome conditions

Genes (16):
ACSBG1, LOC653486, ITGB5, SEC14L5, SAMD14, MYLK, SELP, NT5M, SYTL4, BEND2, MGLL, PLOD2, SPARC, HOMER2, MMRN1, TFPI

Module aggregate: A34
